Organism: Homo sapiens
Source: KEA3, PhosphoNetworks.rawKSI library
Content: substrates found on protein microarrays (PhosphoNetworks)

Substrates (105):
- ABI2 (abl interactor 2)
- ACAP2 (ArfGAP with coiled-coil, ankyrin repeat and PH domains 2)
- ACTL6B (actin like 6B)
- AKT3 (AKT serine/threonine kinase 3)
- ALDOC (aldolase, fructose-bisphosphate C)
- ANKRD1 (ankyrin repeat domain 1)
- ANKS1A (ankyrin repeat and sterile alpha motif domain containing 1A)
- ARAP1 (ArfGAP with RhoGAP domain, ankyrin repeat and PH domain 1)
- ASAP3 (ArfGAP with SH3 domain, ankyrin repeat and PH domain 3)
- ASCC1 (activating signal cointegrator 1 complex subunit 1)
- ATF6 (activating transcription factor 6)
- BCL3 (BCL3 transcription coactivator)
- BFAR (bifunctional apoptosis regulator)
- BMX (BMX non-receptor tyrosine kinase)
- CAMKK1 (calcium/calmodulin dependent protein kinase kinase 1)
- CBL (Cbl proto-oncogene)
- CCM2 (CCM2 scaffold protein)
- CDK9 (cyclin dependent kinase 9)
- CHGB (chromogranin B)
- CIAO1 (cytosolic iron-sulfur assembly component 1)
- CPSF3 (cleavage and polyadenylation specific factor 3)
- CRIP2 (cysteine rich protein 2)
- CSDE1 (cold shock domain containing E1)
- CSRP3 (cysteine and glycine rich protein 3)
- DCDC2 (doublecortin domain containing 2)
- DDX10 (DEAD-box helicase 10)
- DGCR8 (DGCR8 microprocessor complex subunit)
- EIF4B (eukaryotic translation initiation factor 4B)
- EIF4H (eukaryotic translation initiation factor 4H)
- ERCC6L (ERCC excision repair 6 like DNA helicase)
- FAM110D (family with sequence similarity 110 member D)
- FGR (FGR proto-oncogene, Src family tyrosine kinase)
- FIP1L1 (factor interacting with PAPOLA and CPSF1)
- GLRX2 (glutaredoxin 2)
- GNA12 (G protein subunit alpha 12)
- GPBP1L1 (GC-rich promoter binding protein 1 like 1)
- HIRIP3 (HIRA interacting protein 3)
- HPCA (hippocalcin)
- IL17B (interleukin 17B)
- IRF3 (interferon regulatory factor 3)
- KCNIP2 (potassium voltage-gated channel interacting protein 2)
- KHDRBS1 (KH RNA binding domain containing, signal transduction associated 1)
- KHDRBS2 (KH RNA binding domain containing, signal transduction associated 2)
- KLHL25 (kelch like family member 25)
- LIG1 (DNA ligase 1)
- MAGEB6 (MAGE family member B6)
- MAP4K5 (mitogen-activated protein kinase kinase kinase kinase 5)
- MAPK12 (mitogen-activated protein kinase 12)
- MAPK7 (mitogen-activated protein kinase 7)
- MAPK8 (mitogen-activated protein kinase 8)
- MBNL3 (muscleblind like splicing regulator 3)
- MDM2 (MDM2 proto-oncogene)
- MDM4 (MDM4 regulator of p53)
- MEIS2 (Meis homeobox 2)
- MLX (MAX dimerization protein MLX)
- MT-CO1 (mitochondrially encoded cytochrome c oxidase I)
- MYOG (myogenin)
- MYRF (myelin regulatory factor)
- NEK11 (NIMA related kinase 11)
- NOL7 (nucleolar protein 7)
- NRIP2 (nuclear receptor interacting protein 2)
- NUP133 (nucleoporin 133)
- OLIG3 (oligodendrocyte transcription factor 3)
- OTUD7B (OTU deubiquitinase 7B)
- PDS5A (PDS5 cohesin associated factor A)
- PGM1 (phosphoglucomutase 1)
- PHAX (phosphorylated adaptor for RNA export)
- PINX1 (PIN2 (TERF1) interacting telomerase inhibitor 1)
- PLCD4 (phospholipase C delta 4)
- POP7 (POP7 ribonuclease P/MRP subunit)
- PPP1R13L (protein phosphatase 1 regulatory subunit 13 like)
- PRKACB (protein kinase cAMP-activated catalytic subunit beta)
- PRKAR1A (protein kinase cAMP-dependent type I regulatory subunit alpha)
- PRKCD (protein kinase C delta)
- PRNP (prion protein (Kanno blood group))
- PTBP1 (polypyrimidine tract binding protein 1)
- RBM17 (RNA binding motif protein 17)
- RPA1 (replication protein A1)
- RPA2 (replication protein A2)
- RPS6KA2 (ribosomal protein S6 kinase A2)
- SARS1 (seryl-tRNA synthetase 1)
- SFMBT1 (Scm like with four mbt domains 1)
- SLC4A1AP (solute carrier family 4 member 1 adaptor protein)
- SMYD5 (SMYD family member 5)
- SNUPN (snurportin 1)
- SSBP3 (single stranded DNA binding protein 3)
- SSBP4 (single stranded DNA binding protein 4)
- SSX2 (SSX family member 2)
- STK26 (serine/threonine kinase 26)
- STUB1 (STIP1 homology and U-box containing protein 1)
- TBX20 (T-box transcription factor 20)
- TERF2IP (TERF2 interacting protein)
- TFAM (transcription factor A, mitochondrial)
- THOC1 (THO complex subunit 1)
- UBXN1 (UBX domain protein 1)
- UHMK1 (U2AF homology motif kinase 1)
- VAMP3 (vesicle associated membrane protein 3)
- ZAP70 (zeta chain of T cell receptor associated protein kinase 70)
- ZBED1 (zinc finger BED-type containing 1)
- ZBTB44 (zinc finger and BTB domain containing 44)
- ZC3H7A (zinc finger CCCH-type containing 7A)
- ZHX1 (zinc fingers and homeoboxes 1)
- ZNF25 (zinc finger protein 25)
- ZNF410 (zinc finger protein 410)
- ZNF502 (zinc finger protein 502)

Kinase: TYRO3 (TYRO3 protein tyrosine kinase)
